Phenotype: Congenital bilateral ptosis
Species: Homo sapiens
Database: Human Phenotype Ontology gene annotations
Identifier: HP:0007911
Synonyms: Congenital drooping of both upper eyelids; Ptosis, bilateral congenital; Ptosis, congenital bilateral
Parent terms: is a Bilateral ptosis; is a Congenital ptosis

Genes with this phenotype in their diseases (1):
- IGF1 (insulin like growth factor 1): Growth delay due to insulin-like growth factor type 1 deficiency (ORPHA:73272, occasional)
